neutrophil activation involved in immune response (GO:0002283)
Rattus norvegicus, miEAA, GO Annotations indirect mature

microRNAs (1):
rno-miR-542-3p
